NONMMUG043773
Mus musculus, miEAA, NPInter mature

microRNAs (5):
- mmu-miR-200c-3p
- mmu-miR-154-5p
- mmu-miR-340-5p
- mmu-miR-429-3p
- mmu-miR-142a-3p
